Organism: Sus scrofa
Source: Gene Ontology annotations
Aspect: biological process
Evidence codes: IEA electronic annotation

Genes annotated directly (1):
- SHH (sonic hedgehog signaling molecule): involved in, IEA

GO term: positive regulation of mesenchymal cell proliferation involved in ureter development
Any process that activates or increases the frequency, rate or extent of mesenchymal cell proliferation involved in ureter development.
Identifier: GO:2000729
Parent terms: is a positive regulation of mesenchymal cell proliferation; is a positive regulation of developmental process
Regulates: positively regulates mesenchymal cell proliferation involved in ureter development
